Organism: Rattus norvegicus
Source: Gene Ontology annotations
Aspect: biological process
Evidence codes: ISO sequence orthology

Genes annotated directly: involved in, ISO (6):
App Cd36 Cd36l1 Cdh13 LOC134486712 Lpl

GO term: low-density lipoprotein particle mediated signaling
The series of molecular signals mediated by the detection of low-density lipoprotein particle.
Identifier: GO:0055096
Synonyms: low-density lipoprotein mediated signalling; low-density lipoprotein particle mediated signal transduction; low-density lipoprotein particle-mediated signaling
Parent terms: is a lipoprotein particle mediated signaling; part of cellular response to low-density lipoprotein particle stimulus
